# PMC8006316-Table 4.xlsx-Mock Vs ZikaV ALL DOWN-id

Organism: Homo sapiens
Source: Enrichr library Rummagene signatures
Set type: gene sets mined from supplementary tables of open-access papers
Resource: https://rummagene.com/

Labelled down (48):
- ADAR (adenosine deaminase RNA specific)
- BST2 (bone marrow stromal cell antigen 2)
- EGR1 (early growth response 1)
- EIF2AK2 (eukaryotic translation initiation factor 2 alpha kinase 2)
- GBP1 (guanylate binding protein 1)
- GBP2 (guanylate binding protein 2)
- GBP3 (guanylate binding protein 3)
- GBP5 (guanylate binding protein 5)
- IFI27 (interferon alpha inducible protein 27)
- IFI27L1 (interferon alpha inducible protein 27 like 1)
- IFI27L2 (interferon alpha inducible protein 27 like 2)
- IFI35 (interferon induced protein 35)
- IFIT1 (interferon induced protein with tetratricopeptide repeats 1)
- IFIT1B (interferon induced protein with tetratricopeptide repeats 1B)
- IFIT2 (interferon induced protein with tetratricopeptide repeats 2)
- IFIT3 (interferon induced protein with tetratricopeptide repeats 3)
- IFITM1 (interferon induced transmembrane protein 1)
- IFITM2 (interferon induced transmembrane protein 2)
- IFITM3 (interferon induced transmembrane protein 3)
- IFNB1 (interferon beta 1)
- IRF5 (interferon regulatory factor 5)
- IRF7 (interferon regulatory factor 7)
- IRF9 (interferon regulatory factor 9)
- ISG15 (ISG15 ubiquitin like modifier)
- MT1X (metallothionein 1X)
- MT2A (metallothionein 2A)
- MX1 (MX dynamin like GTPase 1)
- MX2 (MX dynamin like GTPase 2)
- OAS1 (2'-5'-oligoadenylate synthetase 1)
- OAS2 (2'-5'-oligoadenylate synthetase 2)
- OAS3 (2'-5'-oligoadenylate synthetase 3)
- OASL (2'-5'-oligoadenylate synthetase like)
- PML (PML nuclear body scaffold)
- RIGI (RNA sensor RIG-I)
- RSAD2 (radical S-adenosyl methionine domain containing 2)
- SAMHD1 (SAM and HD domain containing deoxynucleoside triphosphate triphosphohydrolase 1)
- SOCS1 (suppressor of cytokine signaling 1)
- SP100 (SP100 nuclear body protein)
- STAT1 (signal transducer and activator of transcription 1)
- STAT2 (signal transducer and activator of transcription 2)
- TRIM14 (tripartite motif containing 14)
- TRIM21 (tripartite motif containing 21)
- TRIM25 (tripartite motif containing 25)
- UBE2L6 (ubiquitin conjugating enzyme E2 L6)
- USP18 (ubiquitin specific peptidase 18)
- USP41P (ubiquitin specific peptidase 41, pseudogene)
- VCAM1 (vascular cell adhesion molecule 1)
- XAF1 (XIAP associated factor 1)

Study: PMC8006316
